GO term: polyprenyldihydroxybenzoate methyltransferase activity
Species: Macaca mulatta
Database: Gene Ontology annotations
Description: Catalysis of the reaction: a 3,4-dihydroxy-5-all-trans-polyprenylbenzoate + S-adenosyl-L-methionine = a 3-methoxy,4-hydroxy-5-all-trans-polyprenylbenzoate + S-adenosyl-L-homocysteine + H+.
Identifier: GO:0010420
Synonyms: 3,4-dihydroxy-5-polyprenylbenzoic acid O-methyltransferase activity
Parent terms: is a S-adenosylmethionine-dependent methyltransferase activity
Aspect: molecular function
Evidence codes: IBA biological aspect of ancestor; IEA electronic annotation

Genes annotated directly (1):
- COQ3 (coenzyme Q3, methyltransferase): enables, IBA; IEA
